Organism: Homo sapiens
Source: Harmonizome dataset Pathway Commons Protein-Protein Interactions
Set type: interacting protein
Association: protein-protein associations from low-throughput or high-throughput protein-protein interaction data
Measurement: association by data aggregation

Genes (1046):
AAK1, ABCD3, ABCF1, ABCF3, ACACA, ACIN1, ACOX1, ACTB, ACTL6A, ACTN4, ACTR1A, ACTR2, ADNP, AFG2A, AFG2B, AHNAK, AIMP1, AIMP2, AKAP1, AKAP8, ALB, ALDH3A2, ALYREF, ANAPC1, ANLN,
ANP32A, ANXA1, ANXA2, ANXA7, AP1B1, AP2A1, AP2B1, AP2M1, AP3B1, APBB1IP, API5, AQR, ARAP1, ARCN1, ARF4, ARF5, ARFGEF2, ARG1, ARHGEF1, ARHGEF2, ARID1A, ASAH1, ASPH, ATAD3A, ATM,
ATP2A2, ATP5F1A, ATP5F1B, ATP5F1C, ATP5F1D, ATP5PD, ATP6V0A1, ATP6V1A, ATP6V1B1, ATP6V1B2, ATP6V1C1, ATP6V1D, ATP6V1E1, ATP6V1G1, ATP6V1H, ATR, ATRX, AURKA, AURKB, AZI2, BABAM1, BANF1, BAZ1A, BCAP31, BCAS2,
BCL7C, BCLAF1, BLM, BMP2K, BMS1, BRD8, BRIX1, BTAF1, BUB1, BUB1B, BUB3, BYSL, BZW1, BZW2, C1QBP, CAD, CALCOCO2, CALM1, CALR, CAMK1D, CAMK2D, CAMK2G, CAMKK2, CAND1, CAPG,
CAPRIN1, CAPZA1, CAT, CAVIN1, CAVIN3, CCDC86, CCNB1, CCNT1, CCT2, CCT3, CCT4, CCT5, CCT6A, CCT7, CCT8, CD63, CD9, CDC16, CDC23, CDC27, CDC42, CDC5L, CDC73, CDK1, CDK12,
CDK3, CDK9, CDKN2AIP, CHD1L, CHD3, CHD4, CHD7, CHD8, CHEK1, CHERP, CHLSN, CHMP1A, CHMP1B, CHMP2A, CHMP2B, CHMP3, CHMP4B, CHMP5, CIRBP, CKAP4, CKAP5, CLP1, CLTC, CNOT1, CNP,
COPA, COPB1, COPB2, COPE, COPG1, COPG2, COPS3, COPS5, COPS6, CPNE3, CPSF1, CPSF2, CPSF3, CPSF4, CPSF6, CPSF7, CPT1A, CSE1L, CSK, CSNK2A1, CSTF3, CTCF, CTNNA1, CTSD, CTTN,
CUL1, CUL3, DAP3, DARS1, DAZAP1, DCD, DCTN1, DCTN2, DDB1, DDOST, DDR1, DDRGK1, DDX1, DDX17, DDX18, DDX19A, DDX19B, DDX20, DDX21, DDX23, DDX27, DDX28, DDX39A, DDX39B, DDX3X,
DDX41, DDX42, DDX46, DDX47, DDX5, DDX50, DDX54, DDX56, DDX6, DEPDC7, DHCR24, DHX15, DHX8, DHX9, DIAPH1, DIAPH3, DIDO1, DKC1, DLAT, DLST, DMAP1, DNAJA1, DNAJB11, DNAJC5, DNAJC9,
DNM1L, DNM2, DOCK1, DOCK2, DPF2, DPY30, DRG1, DSC1, DSG1, DSP, DYNC1H1, DYNC1I2, DYNC1LI1, DYNC1LI2, DYNLL1, EBNA1BP2, ECPAS, EEF1A1, EEF1D, EEF1G, EEF2, EEFSEC, EFTUD2, EGFR, EHD1,
EHD4, EIF2S1, EIF2S2, EIF2S3, EIF3A, EIF3B, EIF3C, EIF3D, EIF3E, EIF3G, EIF3H, EIF3I, EIF3L, EIF4A1, EIF4A3, EIF4G1, EIF4G2, EIF5B, ELAVL1, EMG1, ENAH, ENO1, EPB41L1, EPPK1, EPRS1,
EPS8L2, ESF1, ESYT1, ESYT2, ETF1, ETV6, EWSR1, EXOC1, EXOC2, EXOC3, EXOC4, EXOC5, EXOC7, EXOSC10, EXOSC5, EXOSC6, EZR, FAM120A, FANCI, FAR1, FASN, FBL, FBXO22, FEN1, FER,
FERMT1, FGFBP1, FHOD1, FIP1L1, FLG2, FLII, FLNA, FLNB, FLOT1, FMR1, FTH1, FUBP1, FUS, FXR1, FYTTD1, G3BP1, G3BP2, GADD45A, GAK, GANAB, GAPDH, GATAD2A, GATAD2B, GBA1, GCN1,
GEMIN4, GEMIN5, GGH, GNA14, GNB1, GNL2, GNL3, GOLGB1, GPATCH4, GPRC5A, GRWD1, GSDME, GSK3A, GSK3B, GSN, GSPT1, GTF2I, GTF3C1, GTF3C2, GTF3C3, GTF3C4, GTF3C5, GTPBP10, GTPBP4, GULP1,
GYS1, H1-10, H1-5, H4C6, HACD3, HADHA, HADHB, HARS2, HBS1L, HDAC1, HDAC2, HDAC6, HDLBP, HELLS, HEXIM1, HIP1R, HIRA, HLTF, HMGB1, HNRNPA0, HNRNPA1, HNRNPA2B1, HNRNPA3, HNRNPAB, HNRNPC,
HNRNPD, HNRNPDL, HNRNPF, HNRNPH1, HNRNPK, HNRNPL, HNRNPM, HNRNPR, HNRNPU, HNRNPUL2, HP1BP3, HPSE, HRNR, HSD17B4, HSP90AA1, HSP90AB1, HSP90B1, HSPA12A, HSPA1B, HSPA4, HSPA5, HSPA8, HSPA9, HSPB1, HSPD1,
HSPH1, HTATSF1, IARS1, IDS, IGF2BP1, IGF2BP2, IGF2BP3, IK, IKBKE, ILF2, ILF3, ILK, INTS1, INTS12, INTS13, INTS3, IPO5, IPO7, IPO9, IQGAP1, IST1, JUP, KARS1, KCTD12, KDM1A,
KHDRBS1, KHSRP, KIF11, KIF21A, KIF27, KIF2C, KIF4A, KIFBP, KMT2D, KPNA1, KPNA2, KPNB1, KRT1, KRT10, KRT13, KRT14, KRT15, KRT16, KRT17, KRT18, KRT19, KRT2, KRT4, KRT5, KRT6A,
KRT6B, KRT7, KRT77, KRT78, KRT8, KRT80, KRT9, KTI12, KTN1, LAMA5, LAMB2, LAMP1, LAMP2, LAMTOR1, LARP1, LARP4, LARP4B, LARS1, LDLRAP1, LGALS3BP, LGR4, LIMA1, LIMS1, LMNA, LRPPRC,
LRRC40, LRRC47, LRRC59, LRWD1, LUC7L2, LYAR, LYZ, MAD1L1, MAGED2, MAGT1, MAP1B, MAP2K2, MAP2K3, MAP2K7, MAP3K11, MAPK14, MAPK8, MARK2, MARK3, MARK4, MARS1, MATR3, MBD3, MCM3, MCM5,
MDN1, MED4, MELK, METTL13, MICU2, MITD1, MLEC, MLH1, MLKL, MOGS, MORF4L1, MORF4L2, MPHOSPH10, MRE11, MRM1, MRPL12, MRPL15, MRPL18, MRPL40, MRPL41, MRPS12, MRPS14, MRPS15, MRPS17, MRPS18B,
MRPS23, MRPS26, MRPS27, MRPS28, MRPS31, MRPS7, MRPS9, MSH2, MSH6, MTA2, MTDH, MTREX, MVP, MYBBP1A, MYH9, MYL6, MYO15B, MYO1B, MYO1D, MYO3B, MYOF, NAA38, NACC1, NAP1L1, NARS1,
NAT10, NBN, NCAPD2, NCAPD3, NCAPG, NCAPH, NCOR1, NCOR2, NCSTN, NDC80, NELFB, NELFCD, NFIC, NIBAN2, NIPBL, NIPSNAP1, NOA1, NOC2L, NOC3L, NOC4L, NOLC1, NOM1, NONO, NOP14, NOP16,
NOP2, NOP53, NOP56, NOP9, NPM1, NQO2, NR2C2, NR2F2, NR2F6, NRF1, NSF, NSUN2, NSUN5, NUAK1, NUCLEOLIN, NUDC, NUDT21, NUF2, NUMA1, NUP153, NUP155, NUP37, OLA1, ORC2, ORC3,
OXSR1, PABPC1, PABPC4, PABPN1, PAK1, PAK4, PARP4, PARVA, PARVB, PAXIP1, PBRM1, PCBP2, PCF11, PDCD6IP, PDIA4, PDLIM7, PDPK1, PELP1, PES1, PFKM, PFKP, PHB1, PHGDH, PICALM, PIGK,
PIK3R4, PIM1, PKM, PKN1, PKN2, PKP3, PKP4, PLBD1, PLCD3, PLEC, PLK1, PLRG1, PNN, PNO1, PNPLA6, POGZ, POLD1, POLE, POLR1A, POLR1C, POLR1G, POLR2A, POLR2E, POLRMT, POP1,
PPIA, PPL, PPP1CA, PPP1R10, PPP2R1A, PPP2R1B, PRDX1, PRKAA1, PRKAA2, PRKAB1, PRKAB2, PRKACA, PRKAG1, PRKAG2, PRKCA, PRKCD, PRKCSH, PRKDC, PRMT1, PRPF19, PRPF3, PRPF4, PRPF40A, PRPF6, PRPF8,
PSMA2, PSMA4, PSMA6, PSMA7, PSMB1, PSMB4, PSMC1, PSMC2, PSMC3, PSMC4, PSMC5, PSMC6, PSMD1, PSMD11, PSMD12, PSMD13, PSMD2, PSMD3, PSMD4, PTBP1, PTCD3, PTK2B, PUF60, PUM2, PUM3,
PURA, PUS1, PWP1, QARS, RAB22A, RAB35, RACGAP1, RACK1, RAD18, RAD21, RAD50, RAE1, RALB, RALY, RAN, RANBP2, RANGAP1, RARS1, RBBP5, RBBP7, RBM10, RBM14, RBM15, RBM17, RBM19,
RBM26, RBM3, RBM39, RBM4, RBM42, RBM45, RBMX, RBSN, RCOR1, RFC2, RFC3, RFC4, RFC5, RIF1, RING1, RIOK1, RNF2, ROCK2, RPL10, RPL10A, RPL11, RPL12, RPL13, RPL13A, RPL14,
RPL15, RPL17, RPL18, RPL18A, RPL19, RPL21, RPL22, RPL23, RPL23A, RPL24, RPL26, RPL26L1, RPL27, RPL27A, RPL3, RPL30, RPL31, RPL32, RPL35, RPL35A, RPL36, RPL37A, RPL38, RPL4, RPL5,
RPL6, RPL7, RPL7A, RPL8, RPLP0, RPLP1, RPLP2, RPN1, RPN2, RPS10, RPS11, RPS12, RPS13, RPS14, RPS15, RPS15A, RPS16, RPS17, RPS18, RPS19, RPS2, RPS20, RPS21, RPS23, RPS24,
RPS25, RPS26, RPS27, RPS28, RPS29, RPS3, RPS3A, RPS4X, RPS5, RPS6, RPS6KA1, RPS6KA3, RPS6KA4, RPS6KA6, RPS6KB2, RPS7, RPS8, RPS9, RPSA, RRAS, RRBP1, RRP12, RSL1D1, RTCB, RTRAF,
RUVBL1, RUVBL2, S100A11, S100A8, S100A9, SART1, SCARB2, SCYL2, SDAD1, SEC23B, SEC31B, SEH1L, SEPTIN7, SEPTIN9, SERBP1, SERPINA3, SETX, SF3A1, SF3A3, SF3B1, SF3B2, SF3B3, SF3B4, SFPQ, SGPL1,
SHOC2, SHROOM3, SIK2, SIK3, SLC1A3, SLC25A3, SLC27A2, SLC35F6, SLC3A2, SLIRP, SLTM, SMARCA2, SMARCA5, SMARCAD1, SMARCB1, SMARCC1, SMARCC2, SMARCD1, SMARCE1, SMC1A, SMC2, SMC3, SMC4, SMCHD1, SMN2,
SND1, SNRNP200, SNRNP40, SNRNP70, SNRPA1, SNRPB2, SNRPC, SNRPD1, SNRPD2, SNRPD3, SNUPN, SNW1, SNX1, SOX15, SPR, SPTAN1, SPTBN1, SQSTM1, SREK1, SRP14, SRP19, SRP54, SRP68, SRP72, SRP9,
SRPK1, SRPRB, SRRM1, SRRM2, SRSF1, SRSF11, SRSF2, SRSF3, SRSF5, SRSF6, SRSF7, SSR4, STAG1, STAU1, STK10, STK3, STK4, STOM, STRAP, STUB1, STX8, SUB1, SUGT1, SUPV3L1, SURF4,
SYK, SYMPK, SYNCRIP, SYNE1, TACSTD2, TAF12, TAF15, TAF9, TANK, TAOK1, TARDBP, TARS2, TBK1, TBKBP1, TBL1XR1, TCP1, TFB2M, TFG, TFRC, TGM3, THOC1, THOC2, THRAP3, TIAL1, TJP1,
TLN1, TM9SF1, TMED10, TMED2, TMED9, TMEM192, TMOD3, TMPO, TNIK, TNK1, TNK2, TNPO1, TOP1, TOX4, TP53BP1, TPR, TRAP1, TRIM28, TRIP12, TRIP13, TRMT112, TRMT6, TRMT61A, TRUB1, TSG101,
TSLIG3B, TSR1, TTK, TUBA1B, TUBA1C, TUBA3E, TUBA4A, TUBB, TUBB1, TUBB3, TUBB4B, TUBG1, TUBGCP2, TUBGCP3, TUFM, TWF1, U2AF1, U2AF2, U2SURP, UBA5, UBA52, UBC, UBE2M, UBE2N, UBE2Q1,
UBL4A, UCHL5, UFL1, ULK3, UNC45A, UPF1, UPF2, USP10, USP39, USP48, UTP14A, UTP23, UTP3, VAMP7, VAMP8, VASP, VCP, VIM, VPS33B, VRK1, VTI1B, WAPL, WDR18, WDR33, WDR5,
WIZ, XPO1, XPO6, XRCC6, XRN2, YBEY, YBX1, YBX3, YTHDC2, YWHAE, YWHAG, YWHAQ, YWHAZ, YY1, ZC3H4, ZC3HAV1, ZCCHC3, ZFP91, ZNF326, ZNF638, ZNF787

Gene list: DNAJC13
DnaJ (Hsp40) homolog, subfamily C, member 13.  (NCBI Entrez Gene Database, 23317)
Link: http://www.ncbi.nlm.nih.gov/gene/23317
